# bombesin receptor signaling pathway

Organism: Canis lupus familiaris
Source: Gene Ontology annotations
Aspect: biological process
Evidence codes: IEA electronic annotation

A G protein-coupled receptor signaling pathway initiated by a bombesin binding to its receptor, and ending with the regulation of a downstream cellular process, e.g. transcription.

Genes annotated directly (2):
- BRS3 (bombesin receptor subtype 3): involved in, IEA
- NMBR (neuromedin B receptor): involved in, IEA

Identifier: GO:0031989
Synonyms: bombesin receptor signalling pathway
Parent terms: is a G protein-coupled receptor signaling pathway
